# spliceosome-depend formation of circular RNA

Organism: Bos taurus
Source: Gene Ontology annotations
Aspect: biological process
Evidence codes: IEA electronic annotation; ISS sequence or structural similarity

Formation of circular RNAs (circRNAs) by back-splicing circularization of pre-mRNAs in a spliceosome-dependent process.

Genes annotated directly (3):
- QKI (QKI, KH domain containing RNA binding): involved in, ISS
- RBM20 (RNA binding motif protein 20): involved in, IEA
- ILF3 (interleukin enhancer binding factor 3): involved in, IEA

Identifier: GO:0160091
Parent terms: is a mRNA splicing, via spliceosome
